Organism: Sus scrofa
Source: Gene Ontology annotations
Aspect: molecular function
Evidence codes: IBA biological aspect of ancestor; IEA electronic annotation; ISS sequence or structural similarity

Genes annotated directly (2):
- B4GALT5: enables, IEA; ISS; IBA
- B4GALT6: enables, IEA; IBA

GO term: UDP-galactose:glucosylceramide beta-1,4-galactosyltransferase activity
Catalysis of the reaction: a beta-D-glucosyl-(1<->1')-N-acylsphing-4-enine + UDP-alpha-D-galactose = a beta-D-Gal-(1->4)-beta-D-Glc-(1<->1)-Cer(d18:1(4E)) + H+ + UDP.
Identifier: GO:0008489
Synonyms: LacCer synthase activity; lactosylceramide synthase activity; UDP-galactose glucosylceramide beta-1,4-galactosyltransferase activity
Parent terms: is a UDP-galactosyltransferase activity
